Relations of Homo sapiens ZIM2 in curated interaction databases, through Pathway Commons

ZIM2 interacts with APPBP2 (IntAct/BioGRID) [PMID 28514442]; AQP1 (IntAct/BioGRID) [PMID 32296183]; BAG4 (IntAct/BioGRID) [PMID 32296183]; BLZF1 (IntAct) [PMID 32296183]; CATSPER1 (IntAct/BioGRID) [PMID 32296183]; CCDC120 (IntAct/BioGRID) [PMID 32296183]; CHMP3 (BioGRID) [PMID 33961781]; CMSS1 (BioGRID) [PMID 33961781]; CRYAA (BioGRID) [PMID 24453475]; EPM2AIP1 (IntAct/BioGRID) [PMID 32296183]; FAM161A (IntAct/BioGRID) [PMID 32296183]; GLYCTK (IntAct/BioGRID) [PMID 32296183]; GMCL1 (IntAct) [PMID 32296183]; HOXA1 (IntAct/BioGRID) [PMID 32296183]; IL16 (IntAct/BioGRID) [PMID 32296183]; KRTAP10-6 (IntAct/BioGRID) [PMID 32296183]; KRTAP10-7 (IntAct/BioGRID) [PMID 32296183]; KRTAP12-2 (IntAct/BioGRID) [PMID 32296183]; KRTAP2-3 (BioGRID) [PMID 32296183]; KRTAP2-4 (IntAct/BioGRID) [PMID 32296183]; KRTAP3-2 (IntAct/BioGRID) [PMID 32296183]; LARP7 (BioGRID) [PMID 29845934]; LIMS1 (IntAct/BioGRID) [PMID 32296183]; MDFI (IntAct/BioGRID) [PMID 32296183]; MDM2 (BioGRID) [PMID 33961781].
ZIM2 interacts with METTL15 (BioGRID) [PMID 33961781]; MID2 (IntAct/BioGRID) [PMID 32296183]; MKRN3 (IntAct/BioGRID) [PMID 32296183]; PATZ1 (IntAct/BioGRID) [PMID 32296183]; PHF1 (IntAct/BioGRID) [PMID 32296183]; POLR1C (IntAct/BioGRID) [PMID 32296183]; POU6F2 (IntAct/BioGRID) [PMID 32296183]; SAV1 (IntAct/BioGRID) [PMID 28514442, 33961781]; SBDS (BioGRID) [PMID 33961781]; SCNM1 (IntAct/BioGRID) [PMID 32296183]; SLK (BioGRID) [PMID 33961781]; STK24 (BioGRID) [PMID 33961781]; STK26 (BioGRID) [PMID 33961781]; STK3 (IntAct/BioGRID) [PMID 28514442, 33961781]; TCHP (IntAct/BioGRID) [PMID 32296183]; TEKT4 (IntAct/BioGRID) [PMID 32296183]; TNS2 (IntAct/BioGRID) [PMID 32296183]; TOMM34 (BioGRID) [PMID 33961781]; TRIM24 (IntAct/BioGRID) [PMID 28514442, 33961781]; TRIM28 (IntAct/BioGRID) [PMID 28514442, 33961781]; TRIM33 (IntAct/BioGRID) [PMID 28514442, 33961781]; TRIM39 (IntAct/BioGRID) [PMID 28514442, 33961781]; TTC23 (IntAct/BioGRID) [PMID 32296183]; TTC9C (BioGRID) [PMID 33961781]; USP2 (IntAct/BioGRID) [PMID 32296183].
ZIM2 interacts with ZCWPW1 (IntAct/BioGRID) [PMID 28514442]; ZNF383 (IntAct/BioGRID) [PMID 32296183]; ZNF587 (IntAct/BioGRID) [PMID 32296183].